# heme transport

Organism: Gallus gallus
Source: Gene Ontology annotations
Aspect: biological process
Evidence codes: IBA biological aspect of ancestor; IEA electronic annotation

The directed movement of heme, any compound of iron complexed in a porphyrin (tetrapyrrole) ring, into, out of or within a cell, or between cells, by means of some agent such as a transporter or pore.

Genes annotated directly (3):
- SLC48A1 (solute carrier family 48 member 1): involved in, IEA; IBA
- ABCB6 (ATP binding cassette subfamily B member 6): involved in, IBA; IEA
- SLC46A1 (solute carrier family 46 member 1): involved in, IEA

Further genes annotated to more specific terms (3):
- ABCC5 (ATP binding cassette subfamily C member 5)
- FLVCR2 (feline leukemia virus subgroup C cellular receptor family member 2)
- TATDN3 (TatD DNase domain containing 3)

Identifier: GO:0015886
Synonyms: haem transport
Parent terms: is a nitrogen compound transport; is a iron coordination entity transport
Child terms with annotated genes: heme transmembrane transport (2); heme export (2)
